cold sensitivity: decreased
Candida albicans SC5314, Candida Genome Database phenotype annotations

Sensitivity to temperatures that are lower than optimal growth temperature.

Genes whose perturbation gives this phenotype (2):
- ESA1 (NuA4 histone acetyltransferase complex catalytic subunit): null, homozygous diploid, classical genetics PMID:23355007
- CAALFM_C207640WA (uncharacterized protein): null, homozygous diploid, classical genetics PMID:25548150
